Transcription factor: ELK3 (ETS transcription factor ELK3)
Species: Homo sapiens
Database: TransmiR v3, ChIP-seq

Level 1: binding at a predicted promoter (22):
- hsa-mir-6529
- hsa-mir-93
- hsa-mir-4520-2
- hsa-mir-6797
- hsa-mir-3648-1
- hsa-mir-10401
- hsa-mir-1302-10
- hsa-mir-6724-1
- hsa-mir-1302-3
- hsa-mir-6505
- hsa-mir-1302-2
- hsa-mir-106b
- hsa-mir-6883
- hsa-mir-4755
- hsa-mir-3909
- hsa-mir-12136
- hsa-mir-6724-3
- hsa-mir-25
- hsa-mir-21
- hsa-mir-4999
- hsa-mir-6859-2
- hsa-mir-8076

Level 2: binding at a promoter supported by high-throughput data (30):
- hsa-mir-103a-2
- hsa-mir-3173
- hsa-mir-612
- hsa-mir-611
- hsa-mir-6859-3
- hsa-mir-2909
- hsa-mir-6844
- hsa-mir-3162
- hsa-mir-1236
- hsa-mir-1307
- hsa-mir-5089
- hsa-mir-4295
- hsa-mir-1302-11
- hsa-mir-6743
- hsa-mir-3165
- hsa-mir-6791
- hsa-mir-103a-1
- hsa-mir-4782
- hsa-mir-6837
- hsa-mir-3157
- hsa-mir-6869
- hsa-mir-4745
- hsa-mir-4730
- hsa-mir-6793
- hsa-mir-4748
- hsa-mir-6751
- hsa-mir-6859-1
- hsa-mir-4657
- hsa-mir-6812
- hsa-mir-638
